# ubiquitin-protein transferase regulator activity

Organism: Gallus gallus
Source: Gene Ontology annotations
Aspect: molecular function
Evidence codes: IEA electronic annotation

Binds to and modulates the activity of a ubiquitin-protein transferase, an enzyme that catalyzes the covalent attachment of ubiquitin to lysine in a substrate protein.

Genes annotated directly (1):
- TRIB1 (tribbles pseudokinase 1): enables, IEA

Further genes annotated to more specific terms (18):
- PEX12 (peroxisomal biogenesis factor 12)
- GLMN (glomulin, FKBP associated protein)
- FZR1 (fizzy/cell division cycle 20 related 1)
- RPL37 (ribosomal protein L37)
- FBXO5 (F-box protein 5)
- FBXW7 (F-box and WD repeat domain containing 7)
- CDC20 (cell division cycle 20)
- RPS20 (ribosomal protein S20)
- FBXO43 (F-box protein 43)
- CDC20B (cell division cycle 20B)
- RPS7 (ribosomal protein S7)
- ENTREP1 (endosomal transmembrane epsin interactor 1)
- OTUB1 (OTU deubiquitinase, ubiquitin aldehyde binding 1)
- HTRA2 (HtrA serine peptidase 2)
- RPL23 (ribosomal protein L23)
- RPL5 (ribosomal protein L5)
- PARK7 (Parkinsonism associated deglycase)
- CBX8 (chromobox 8)

Identifier: GO:0055106
Parent terms: is a enzyme regulator activity
Child terms with annotated genes: ubiquitin-protein transferase inhibitor activity (11); ubiquitin-protein transferase activator activity (7)
